Pathway: Leptin
Species: Rattus norvegicus
Database: NetPath, Enrichment Map gene sets
Note: members projected from human orthologs

Genes (44):
Limk1, Igf1r, Egfr, Chuk, Rps6, Cdk5, Pde3a, Rps6ka2, Plcg1, Runx2, Slc2a4, Jak3, Grb2, Lep, Fyn, Crp, Socs7, Ikbkb, Gnaq, Ptk2, Gsk3b, Jak1, Mapk8, Irs1, Eif4e,
Src, Prkaa1, Acacb, Mapk1, Plcg2, Cfl2, Eif4ebp1, Stat1, Prkce, Ncoa1, Nfkbia, Erbb2, Nos3, Khdrbs1, Prkaa2, Shc1, Akt1, Gsk3a, Esr1
